NADP+ biosynthetic process
Caenorhabditis elegans, Gene Ontology annotations

The chemical reactions and pathways resulting in the formation of nicotinamide adenine dinucleotide phosphate (NADP+) from NAD+. NADP+ is a coenzyme that interconverts with its reduced form, NADPH, in many redox and biosynthetic reactions.

Identifier: GO:0006741
Synonyms: NADP (oxidized) biosynthesis; NADP (oxidized) biosynthetic process; NADP (reduced) biosynthesis; NADP (reduced) biosynthetic process; NADP anabolism; NADP biosynthesis
Parent terms: is a purine nucleotide biosynthetic process; is a NADP+ metabolic process; is a nicotinamide nucleotide biosynthetic process; is a NAD+ metabolic process
Aspect: biological process
Evidence codes: IEA electronic annotation

Genes annotated directly (1):
- nadk-2 (NAD kinase 2, mitochondrial): involved in, IEA
